# regulation of plasma membrane organization

Organism: Drosophila melanogaster
Source: Gene Ontology annotations
Aspect: biological process
Evidence codes: IMP mutant phenotype

Any process that modulates the frequency, rate or extent of plasma membrane organization.

Genes annotated directly (2):
- beta-Spec (beta Spectrin): involved in, IMP PMID:31422916
- sstn (stepping stone): involved in, IMP PMID:25540427

Identifier: GO:1903729
Synonyms: regulation of plasma membrane organisation
Parent terms: is a regulation of cellular component organization
Regulates: regulates plasma membrane organization
